Tfap2c (transcription factor AP-2, gamma) (part 4 of 8)
Mus musculus, UniBind robust binding sites

Method: ChIP-seq peaks with a well-placed motif match, within 1000 bases of a transcription start site; from most of the collection's experiments

Genes with a site, most supported first, continued:
Arf2, Crhr1, Mapt, Gm11659, ENSMUSG00000106014, Cdc27, ENSMUSG00000082706, Itgb3, Gm11639, Mettl2, Tlk2, ENSMUSG00000099681, Mrc2, LOC115487808, Marchf10, Cyb561, Gm9910, Ace, Kcnh6, Dcaf7, Taco1, ENSMUSG00000085255, Map3k3, Ftsj3, Psmc5,
Gh, Scn4a, Prr29, Ern1, Snord104, Gm22711, ENSMUSG00000105884, Cep95, Ddx5, Gm11707, Kpna2, ENSMUSG00000085245, Psmd12, C330019F10Rik, Helz, ENSMUSG00000059706, Cacng1, Cacng4, ENSMUSG00000087184, ENSMUSG00000098991, Cacng5, Gm11670, Rgs9, ENSMUSG00000080530, Wipi1,
Prkar1a, Abca8b, Kcnj2, BC006965, Sox9, ENSMUSG00000075437, 4732490B19Rik, Slc39a11, Mtnap1, Cdc42ep4, Sdk2, 1700092K14Rik, ENSMUSG00000085844, 4932435O22Rik, Rpl38, Dnai2, Kif19a, Cd300a, Rab37, Nherf1, Grin2c, Fdxr, Fads6, Otop2, Otop3,
Cdr2l, Kctd2, Atp5pd, Mir3968, Nt5c, Nup85, Mif4gd, Slc25a19, ENSMUSG00000084277, Gm11704, Llgl2, Myo15b, Itgb4, Galk1, H3f3b, Unk, Wbp2, Mrpl38, Acox1, Ten1, Cdk3, Evpl, Srp68, Galr2, Exoc7,
ENSMUSG00000064588, Foxj1, Ubald2, Qrich2, Gm11739, Sphk1, Sphkos, Rhbdf2, Cygb, Snhg16, Snord1a, Snord1b, St6galnac1, Jmjd6, Mettl23, Mfsd11, Srsf2, Mgat5b, Snhg20, ENSMUSG00000088529, Mir6516, Sec14l1, Gm34418, Gm11734, Tmc6,
Tmc8, Syngr2, Gm20708, Birc5, Tmem235, ENSMUSG00000085434, Tha1, Socs3, Cep295nl, Timp2, Cant1, Gm11748, Rbfox3, Cbx2, Cbx8, Sgsh, Slc26a11, Mir1932, Rnf213, Nptx1, Rptor, Gm11761, Aatk, Tepsin, Ndufaf8,
Gm11770, ENSMUSG00000043993, Bahcc1, ENSMUSG00000085501, 0610009L18Rik, Actg1, Mir6935, Fscn2, Nploc4, Oxld1, Ccdc137, Hgs, Arl16, Mrpl12, Gcgr, ENSMUSG00000084983, Mcrip1, Ppp1r27, Npb, Pcyt2, Sirt7, Mir6936, Mafg, Myadml2, Myadml2os,
Cenpx, Lrrc45, Rac3, Dcxr, Cbr2, Hmga1b, Gm11771, Gps1, Rfng, Dus1l, Gm11773, Ccdc57, Csnk1d, ENSMUSG00000086835, Sectm1a, Gm11791, Tex19.2, Uts2r, Cybc1, Narf, Foxk2, Wdr45b, Rab40b, Mir7236, Fn3k,
Tbcd, Qtgal, Metrnl, Ptchd3, Gm15643, Gm9077, Rab10os, Rab10, Gm26520, Asxl2, 1110002L01Rik, ENSMUSG00000118499, ENSMUSG00000112105, Pomc, Efr3b, Dnajc27, Adcy3, Cenpo, Ptrhd1, ENSMUSG00000112829, ENSMUSG00000111916, Ncoa1, 2900045O20Rik, Itsn2, Gm3625,
Gm17541, Fam228a, Pfn4, Fam228b, Sf3b6, Wdcp, Mfsd2b, Ubxn2a, Gm9139, ENSMUSG00000073233, Gm32828, Gm18387, Apob, Ldah, ENSMUSG00000112694, Gdf7, Hs1bp3, Gm48075, BC106175, Slc7a15, Pum2, Sdc1, ENSMUSG00000096940, Gm47391, Wdr35,
Ttc32, 1700022H16Rik, Osr1, Rdh14, Kcns3, 9530020I12Rik, Msgn1, ENSMUSG00000103287, Vsnl1, 4930511A02Rik, Rad51ap2, Gm6867, ENSMUSG00000113275, 4921511I17Rik, ENSMUSG00000113009, ENSMUSG00000097627, ENSMUSG00000066629, Gm35208, Ddx1, Nbas, ENSMUSG00000113188, ENSMUSG00000113397, Gm49374, ENSMUSG00000050974, ENSMUSG00000114066,
Gm19084, Gm4804, Trib2, ENSMUSG00000097580, ENSMUSG00000113930, Lpin1, Ntsr2, Greb1, Cimip5, Gm48538, Kcnf1, Gm10054, Pdia6, Gm49330, ENSMUSG00000112994, ENSMUSG00000113132, Gm49370, Gm40847, ENSMUSG00000114188, Gm49957, ENSMUSG00000093908, Gm6802, Gm48667, Gm49929, Gm48693,
ENSMUSG00000114129, Gm49700, ENSMUSG00000069755, 3110053B16Rik, Cpsf3, ENSMUSG00000062352, Iah1, Adam17, Gm49586, Ywhaq, Gm4419, Gm19196, Gm4425, ENSMUSG00000092597, Gm49251, Gm48037, Gm47385, Gm20472, Gm47437, ENSMUSG00000113403, ENSMUSG00000057160, Taf1b, Cys1, Gm9318, Rnf144a,
Mir6538, Rsad2, Cmpk2, Sox11, Dcdc2c, Colec11, Rnaseh1, Adi1, Trappc12, Eipr1, Gm31508, Gm31333, Myt1l, Pxdn, Sntg2, Tmem18, Alkal2, Sh3yl1, Acp1, ENSMUSG00000112546, Fam110c, Gm48117, Gm6993, Dld, Slc26a4,
Bcap29, Dus4l, Cog5, Gm48809, Pik3cg, Gm18726, Gm19056, Gm18622, Sypl1, 4933406C10Rik, Gm24922, Atxn7l1, F730043M19Rik, Efcab10, Atxn7l1os2, Polr1f, Ferd3l, ENSMUSG00000114082, Twist1, Gm18025, Gm24429, Hdac9, Snx13, ENSMUSG00000065195, Ahr,
Gm48236, Tspan13, Ube2frt, Bzw2, Ankmy2, Mir5099, Gm48613, Meox2, Dgkb, Gm48715, Gm4257, Etv1, Gm24434, Scin, Ifrd1, Gm7008, Mir1938, Dock4, Zfp277, Gm7239, ENSMUSG00000114166, Immp2l, Gm47013, Gm7370, Pnpla8,
ENSMUSG00000112795, Gm47096, Stxbp6, Nova1, Gm1818, ENSMUSG00000064616, Prkd1, ENSMUSG00000112926, G2e3, Scfd1, Coch, Hectd1, Heatr5a, Gm47399, Dtd2, Nubpl, Gm47431, ENSMUSG00000064663, 1700031P21Rik, ENSMUSG00000064489, Npas3, Egln3, Gm46328, Gm6218, Snx6,
Gm20403, ENSMUSG00000113467, Mettl28, Srp54a, Ppp2r3c, Prorp, Psma6, ENSMUSG00000112348, Aldoart2, Ralgapa1, ENSMUSG00000046747, ENSMUSG00000092949, ENSMUSG00000093300, Gm5184, Gm25917, Mbip, Nkx2-1, Nkx2-9, Pax9, Slc25a21, Foxa1, Ttc6, Gm46329, Sstr1, Clec14a,
Gemin2, Gm22973, Trappc6b, Pnn, Gm5786, Gm4930, ENSMUSG00000112851, Gm20049, Lrfn5, ENSMUSG00000114078, Klhl28, Togaram1, Prpf39, Fancm, Gm47870, Rpl10l, Mdga2, Gm47456, Rps29, ENSMUSG00000099021, ENSMUSG00000105788, ENSMUSG00000106279, Dnaaf2, Pole2, Gm47545,
Nemf, ENSMUSG00000099250, ENSMUSG00000105145, ENSMUSG00000105398, Arf6, ENSMUSG00000052673, 5830428M24Rik, Sos2, L2hgdh, Dmac2l, Cdkl1, ENSMUSG00000020992, Gm18030, Gm48695, Abhd12b, Trim9, ENSMUSG00000112945, Tmx1, Frmd6, ENSMUSG00000113900, Psma3, Tomm20l, Dact1, ENSMUSG00000114028, ENSMUSG00000084463,
Gpr135, Jkamp, L3hypdh, Ccdc175, Lrrc9, Dhrs7l, Dhrs7, 4930447C04Rik, Six6, Gm26709, Mnat1, Trmt5, Slc38a6, D830013O20Rik, Hif1a, Snapc1, Syt16, Sertad4b-ps, Kcnh5, Rhoj, ENSMUSG00000118552, Wdr89, Sgpp1, ENSMUSG00000046580, Esr2,
Mthfd1, Gm47525, Akap5, Ppp1r36, Plekhg3, Churc1, Gm48177, Gm24070, Pals1, Plek2, Tmem229b, Pigh, ENSMUSG00000098601, ENSMUSG00000112708, Arg2, Vti1b, 9430078K24Rik, Zfp36l1, Gm47765, Gm30025, Exd2, Galnt16, ENSMUSG00000097801, Erh, Slc39a9,
ENSMUSG00000044062, Plekhd1, Gm26796, Susd6, Gm47941, Srsf5, ENSMUSG00000112880, Smoc1, Slc8a3, S2bpcox16, Synj2bp, ENSMUSG00000091947, Gm16570, Ttc9, Gm5435, Rgs6, Gm47184, Zfyve1, ENSMUSG00000113431, Psen1, Gm47666, ENSMUSG00000113881, Papln, Numb, Riox1,
Gm26571, Acot4, ENSMUSG00000113475, Acot3, Gm40474, Acot5, Gm8385, Acot6, Pnma1, ENSMUSG00000113776, Gm47447, Ptgr2, Fam161b, Coq6, Entpd5, Bbof1, Rnf113a2, Aldh6a1, Lin52, Vsx2, Abcd4, Vrtn, Syndig1l, Fcf1, Arel1,
Dlst, Eif2b2, Mlh3, Zc2hc1c, Nek9, Tmed10, Gm47819, Fos, Batf, Ttll5, Erg28, Tgfb3, Gm48008, Ift43, Gpatch2l, Esrrb, Vash1, Zdhhc22, Tmem63c, Ngb, Gm6566, Tmed8, Samd15, Ahsa1, Vipas39,
ENSMUSG00000106561, Sptlc2, Slirp, ENSMUSG00000079036, ENSMUSG00000112943, Gm21559, Gm21939, Gm48388, Gm8587, ENSMUSG00000113617, Gm6190, Adck1, Gm5655, Nrxn3, Gm2270, Dio2, Gm26512, Gm47742, Tshr, Cep128, Gm18827, ENSMUSG00000086689, Ston2, Sel1l, Gm18621,
ENSMUSG00000066389, Flrt2, ENSMUSG00000112590, Kcnk10, Eml5, Ttc8, Gm26839, ENSMUSG00000114190, 1700064M15Rik, Gm47196, Efcab11, Tdp1, Psmc1, Gm40557, Gm48383, Rps6ka5, Dglucy, Gpr68, Ccdc88c, ENSMUSG00000113817, Tc2n, Fbln5, Trip11, ENSMUSG00000093579, Slc24a4,
Gm16339, Golga5, Chga, Ubr7, Gm20604, Gon7, Gm28051, Gm7143, Btbd7, Cox8c, Unc79, Gm47201, Prima1, Fam181a, Gm29508, ENSMUSG00000090185, Gm45777, Otub2, ENSMUSG00000055271, Ddx24, Ifi27l2a, Gm28577, Serpina5, Gsc, ENSMUSG00000114826,
Tcl1, Tunar, Gm2721, ENSMUSG00000114181, D430019H16Rik, Bdkrb2, Atg2b, Gskip, Vrk1, Gm46378, ENSMUSG00000091887, ENSMUSG00000083861, Gm16087, Bcl11b, Hhipl1, ENSMUSG00000097847, Eml1, Gm16596, Mir342, Yy1, Gm34220, Mir345, Wars1, Wdr25, Gm47980,
Begain, ENSMUSG00000113306, Dlk1, ENSMUSG00000098990, Meg3, Mir770, Mir673, Mir433, Mir431, Mir3071, Mir434, Mir432, Mir136, Mir370, ENSMUSG00000077879, ENSMUSG00000097451, ENSMUSG00000088294, Mir543, Mir666, Mir539, Mir487b, Mir381, Mir377, Mir369, Mir412,
Mir541, ENSMUSG00000093089, Mir409, Gm47188, Gm34785, Mir1247, Dio3os, Dio3, ENSMUSG00000113512, Gm19605, ENSMUSG00000113361, Gm17111, Mok, 4921507G05Rik, ENSMUSG00000091498, Ankrd9, ENSMUSG00000097381, Lbhd2, Tnfaip2, Gm266, Coa8, Bag5, Gm15996, Atp5mj, Tdrd9,
Aspg, Mir203, Kif26a, B020018J22Rik, A530016L24Rik, Tmem179, Zbtb42, Cep170b, ENSMUSG00000113231, Clba1, Gpr132, ENSMUSG00000113830, Nudt14, ENSMUSG00000097476, Btbd6, Tex22, Mta1, Crip2, Crip1, Tedc1, Tmem121, Gm25622, ENSMUSG00000076614, ENSMUSG00000104218, Ighd3-2,
Ighd5-6, Ighv1-56, ENSMUSG00000106420, Ighv1-69, ENSMUSG00000106239, Zfp386, Vipr2, Ptprn2, ENSMUSG00000101814, ENSMUSG00000099907, Rapgef5, Cdca7l, Dnah11, D230030E09Rik, Itgb8, Gm18032, Tmem196, Gm9616, Gm8616, ENSMUSG00000096107, Gm48530, Gm19163, 2810429I04Rik, Tasor2, Asb13,
Calml3, 1700016G22Rik, Klf6, ENSMUSG00000114097, Pitrm1, Pfkp, Gm48251, Gm9742, Wdr37, Gm48374, Idi1, Gm48574, Gtpbp4, Gm8784, Dip2c, ENSMUSG00000088609, Chrm3, Ryr2, Actn2, Edaradd, Gpr137b-ps, Gm18262, Gpr137b, Lyst, Gng4,
Gm47882, Gm18856, Gm48017, Ggps1, Arid4b, Hecw1, Psma2, Mrpl32, AW209491, Gli3, B230303A05Rik, Gm48928, Inhba, Yae1d1, Gm48778, Vps41, Amph, Epdr1, Sfrp4, ENSMUSG00000050243, Or2w1b, ENSMUSG00000084414, Zscan12, Mir6942, Pgbd1,
ENSMUSG00000085788, Zscan26, Nkapl, Zkscan4, AK157302, Cox5b-ps, ENSMUSG00000082396, Or2w6, H2ac13, H2bc13, ENSMUSG00000105014, H2ac14-ps, ENSMUSG00000105238, H2bc14, H4c11, H4c12, H2ac15, H2bc15, ENSMUSG00000105580, H1f5, H3c11, H2bc22, H2ac22, ENSMUSG00000106281, Zfp184,
Gm11280, Pom121l2, Prss16, H2bc12, H2ac12, ENSMUSG00000104608, Abt1, ENSMUSG00000113440, H4c8, Gm11335, H2ac10, ENSMUSG00000105109, H3c8, H2bc9, H3c7, H4c6, H3c6, H2bc8, H2ac8, ENSMUSG00000104771, H3c4, H4c4, H1f4, H2bc4, H2ac6,
ENSMUSG00000104997, H4c3, Hfe, H1f2, H3c3, H2bc3, H2ac5-ps, ENSMUSG00000106595, H2ac4, ENSMUSG00000106203, H3c2, H4c2, ENSMUSG00000075029, H1f1, ENSMUSG00000082558, H2bc1, H2ac1, ENSMUSG00000105874, Scgn, Carmil1, Gm23340, Gm53019, Gm11344, Ripor2, ENSMUSG00000085603,
BC005537, 4932702P03Rik, Mrs2, Dcdc2a, Nrsn1, 1700092E19Rik, Hdgfl1, 4921520N01Rik, ENSMUSG00000082236, ENSMUSG00000113216, 2610307P16Rik, Sox4, A330102I10Rik, Gm11364, Cdkal1, Agtr1a, Uqcrfs1, Dusp22, Irf4, Hus1b, Exoc2, ENSMUSG00000056257, ENSMUSG00000087276, 1700018A04Rik, Foxc1,
Gmds, ENSMUSG00000113965, Serpinb9b, Gm11383, Gm25043, Gm6093, Serpinb6c, Nqo2, Bphl, Tubb2a, Tubb2b, Psmg4, Slc22a23, Gm47150, Prpf4b, ENSMUSG00000113170, Fam217a, Eci3, Gm40910, Gm47217, Gm48626, Rpp40, Gm48746, Ppp1r3g, ENSMUSG00000114251,
ENSMUSG00000114340, ENSMUSG00000114746, ENSMUSG00000114708, Nrn1, ENSMUSG00000100022, ENSMUSG00000114665, Gm40915, ENSMUSG00000114828, Ssr1, Snrnp48, Bmp6, Txndc5, ENSMUSG00000114638, ENSMUSG00000114866, Bloc1s5, Gm47400, Eef1e1, Gm47511, Slc35b3, ENSMUSG00000096932, ENSMUSG00000114491, Gm47316, Gm9979, Gm47061, Tfap2a,
Gm26688, Gm47067, ENSMUSG00000090475, Gm48344, Sycp2l, Elovl2, ENSMUSG00000100071, Edn1, Gm47125, Tbc1d7, Ranbp9, Rnf182, Gm33489, Gm27007, Gm47805, Jarid2, Mylip, Rbm24, Cap2, ENSMUSG00000114752, ENSMUSG00000087913, Gm47523, Fam8a1, Gm24620, Nhlrc1,
4931429P17Rik, Gm36346, A330048O09Rik, Zfp169, ENSMUSG00000053181, Gm37238, ENSMUSG00000113037, Barx1, Phf2, ENSMUSG00000086889, Wnk2, Susd3, Bicd2, Ippk, Iars1, Gm6554, Gm48054, ENSMUSG00000113718, ENSMUSG00000101136, ENSMUSG00000112976, Nxnl2, ENSMUSG00000091383, ENSMUSG00000106200, Gm29787, ENSMUSG00000113426,
S1pr3, Shc3, Sema4d, Gadd45g, Gm37872, Gm48190, 4921525O09Rik, Syk, Auh, Nfil3, Sptlc1, Msx2, ENSMUSG00000113329, Drd1, Hrh2, Gm48615, ENSMUSG00000025867, Simc1, 4833439L19Rik, Arl10, Higd2a, Nop16, Faf2, Cdhr2, Gprin1,
Sncb, Gm16250, Gm31188, 5330429C05Rik, Unc5a, Uimc1, Zfp346, Gm17617, Rab24, Mxd3, Lman2, Rgs14, Pfn3, Mir6945, Pdlim7, Ddx41, ENSMUSG00000114633, Tmed9, B4galt7, Gm15911, Caml, Ddx46, Pcbd2, Pitx1, Gm28760,
Tifab, Neurog1, Cxcl14, Gm17878, Slc25a48, Fbxl21, Tgfbi, Smad5, ENSMUSG00000098328, ENSMUSG00000098614, ENSMUSG00000098732, Smim32, Spock1, Klhl3, 1700066J03Rik, Gm48357, Ubqln1, Qng1, Slc28a3, Gm47942, Rpl13-ps2, Ntrk2, Gm34672, Golm1, Gm46419,
Isca1, ENSMUSG00000089875, Gm48384, Gm48488, Gm5084, Dapk1, Ctla2b, Gm3325, Gm3604, ENSMUSG00000095876, Fbp2, Fbp1, Gm47602, Mir27b, Mir23b, Mir3074-1, Mir24-1, Gm7695, Slc35d2, 1810034E14Rik, Gm47003, Prxl2c, Gm7712, Cntnap3, Prss47,
ENSMUSG00000110393, Gm10775, Zfp369, Gm7762, Gm40983, ENSMUSG00000113559, Zfp640, Uqcrb, Ramacl, Zfp712, ENSMUSG00000114516, Zfp708, Rsl1, Zfp455, Zfp458, Zfp457, Zfp595, Zfp459, Zfp874b, Zfp58, Zfp87, Gm26965, Zfp729a, ENSMUSG00000114923, Zfp738,
ENSMUSG00000044081, Zfp85, BC048507, Fastkd3, Mtrr, Cfap90, Gm48593, Tent4a, ENSMUSG00000051805, Srd5a1, Nsun2, Ube2ql1, Med10, Gm26018, 4930520P13Rik, ENSMUSG00000113796, Adamts16, Irx1, Gm47902, Irx4, Ndufs6, Mrpl36, Slc6a3, Clptm1l, Slc6a19,
Slc6a19os, Nkd2, Trip13, Brd9, ENSMUSG00000113923, ENSMUSG00000080966, Cep72, Slc9a3, Exoc3, Ahrr, Sdha, Ccdc127, Lrrc14b, Zfp72, Gm8227, Gm47435, Zfp825, Gm49763, Erap1, Gm3926, Ell2, ENSMUSG00000114125, Glrx, ENSMUSG00000081816, Rfesd,
Gpr150, Arsk, Skic3, Slf1, 2210408I21Rik, Arb2a, Pou5f2, Nr2f1, Nr2f1os, ENSMUSG00000114554, Gm49375, ENSMUSG00000043889, ENSMUSG00000092650, Adgrv1, Gm4936, Mef2c, ENSMUSG00000050334, Mir9-2, ENSMUSG00000102969, Gm26913, Cox7c, Edil3, Hapln1, Vcan, Tmem167,
Xrcc4, Rps23, Atg10, Gm47381, Ssbp2, Gm22778, Acot12, 4833422C13Rik, Zcchc9, ENSMUSG00000082488, Gm20379, Msh3, Dhfr, ENSMUSG00000090907, Fam151b, Spz1, Serinc5, Thbs4, Mtx3, Gm4814, Tent2, Bhmt, Dmgdh, Bhmt2, Gm15620,
Arsb, Gm47210, ENSMUSG00000114056, Ap3b1, Gm9776, Gm32351, Otp, Pde8b, Zbed3, Aggf1, Crhbp, Gm48730, Iqgap2, Sv2c, ENSMUSG00000100475, Gm8712, Ankdd1b, Gm17622, Ankrd31, Gcnt4, Gfm2, Nsa2, Arhgef28, Btf3, Gm9828,
Foxd1, Gm37425, Gm48049, Gm4815, Tmem171, ENSMUSG00000114689, ENSMUSG00000062461, Zfp366, Map1b, Gm26559, Cartpt, Mccc2, Bdp1, Serf1, ENSMUSG00000097022, Smn1, ENSMUSG00000051723, Gtf2h2, ENSMUSG00000114332, Ccdc125, Cdk7, Kdg4, Ccnb1, Gm29502, ENSMUSG00000104214,
Gm54655, Mast4, Gm6211, Srek1, Gm47851, Trappc13, Trim23, Shld3, Ppwd1, Cenpk, Cwc27, Srek1ip1, Shisal2b, Rgs7bp, Nt5el, Rnf180, ENSMUSG00000042590, Dimt1, Kif2a, 3830408C21Rik, Gm31452, AI197445, Gm32090, Ercc8, Ndufaf2,
Elovl7, ENSMUSG00000114607, Depdc1b, ENSMUSG00000090358, Pde4d, Mir1904, Plk2, Gm10198, Gm15286, Map3k1, Gm15326, ENSMUSG00000114536, Ddx4, Slc38a9, Mtrex, Dhx29, Mcidas, Mir449c, Cdc20b, ENSMUSG00000074650, Gm9848, Gm49564, Esm1, Cspg4b, Hspb3,
Ndufs4, Fst, Gm47040, Mocs2, Itga2, Isl1, Parp8, Gm5200, Hcn1, Mrps30, ENSMUSG00000097411, Gm10732, Fgf10, ENSMUSG00000086709, Gm47335, Paip1, Tmem267, 3110070M22Rik, Gm48265, Hmgcs1, Nim1k, ENSMUSG00000114369, Anxa2r2, ENSMUSG00000091563, ENSMUSG00000079391,
Gm3264, Gm8206, ENSMUSG00000094634, Gm3411, Gm3667, Gm10406, Gm3739, Gm3558, Gm8396, Abhd6, Rpp14, Pxk, Acox2, Fam107a, ENSMUSG00000114532, Fhit, ENSMUSG00000089785, Ptprg, Fezf2, ENSMUSG00000084541, Cadps, Gm5087, Synpr, Psmd6, ENSMUSG00000114909,
Gm48857, Il3ra, Gm48860, Slc4a7, Nek10, Lrrc3b, B230110C06Rik, Gm47794, Rarb, Gm48162, Thrb, ENSMUSG00000105635, Rpl15, Nkiras1, Ube2e1, Gm22499, Ube2e2, Gm48781, Gm8582, Gm2237, Nid2, Kcnk5, Gm2048, Kcnk16, ENSMUSG00000114937,
Dnajc9, Anxa7, Usp54, ENSMUSG00000099966, Synpo2l, Sec24c, Pofut4, Chchd1, ENSMUSG00000097577, Zswim8, Ndst2, Plau, Ap3m1, Dusp13b, Samd8, Comtd1, A430057M04Rik, Lrmda, ENSMUSG00000114967, Kcnma1, Gm49098, Polr3a, Rps24, ENSMUSG00000048628, ENSMUSG00000089887,
Gm47907, ENSMUSG00000114288, Gm32307, Mir3075, Ppif, ENSMUSG00000098609, Slmap, Dennd6a, Arf4, ENSMUSG00000090861, Pde12, ENSMUSG00000096052, Mir7672, Appl1, Tasor, Ccdc66, Gm25697, ENSMUSG00000114482, Erc2, Gm48005, Cacna2d3, Gm7633, Selenok, Actr8, Cacna1d,
Gm18681, Prkcd, Rft1, Sfmbt1, Stimate, Mustn1, Itih1, Nek4, Pbrm1, Gnl3, ENSMUSG00000115311, Dnah1, Gm49217, Capn7, Sh3bp5, Gm49252, Eaf1, Mettl6, Hacl1, Btd, Gm49387, Galnt15, Ncoa4, Timm23, Parg,
Ogdhl, 1700024G13Rik, ENSMUSG00000097794, Slc18a3, Ercc6, Drgx, 3425401B19Rik, Gm28651, Fam170b, Vstm4, Gm49029, ENSMUSG00000115523, Arhgap22, Gm15512, Ptpn20, 4930503F20Rik, Gdf10, Gdf2, Zfp488, Gm24998, Npy4r, Gprin2, Syt15, Fam25a, Sncg,
Mmrn2, Gm49012, Wapl, ENSMUSG00000115007, Gm49032, Grid1, Mir346, Gm49039, Gm19129, Lrit1, Cdhr1, Ghitm, Nrg3, Tspan14, Prxl2a, Dydc1, Gm47114, ENSMUSG00000090389, ENSMUSG00000114544, Gm7324, Gm17208, Gm49080, Gm49081, ENSMUSG00000089901, ENSMUSG00000115056,
ENSMUSG00000115521, Ptgdr, Gm16976, Ptger2, Gm49364, Styx, Gnpnat1, ENSMUSG00000115702, ENSMUSG00000083169, Gm15222, Bmp4, Cdkn3, Cnih1, Gm48933, Gmfb, Gm48958, Gm18811, Mapk1ip1l, ENSMUSG00000114977, Lgals3, ENSMUSG00000115571, Gm49304, Gm49305, Gm6498, ENSMUSG00000114991,
Tmem260, 4930572G02Rik, ENSMUSG00000087756, Otx2, Otx2os1, Gm49154, 4933429O19Rik, Slc35f4, Armh4, Ccnb1ip1, Parp2, Rpph1, Tep1, Gm26782, Klhl33, Rnase4, Ang, Gm7106, ENSMUSG00000115827, Mettl17, Ndrg2, Arhgef40, Gm16617, Gm49086, Gm49256,
Gm49258, Sall2, Gm37504, Or10g3, Trav17, Trav19, Traj7, Dad1, Abhd4, Oxa1l, Mrpl52, Mmp14, ENSMUSG00000115270, Lrp10, ENSMUSG00000115767, Rem2, Prmt5, Haus4, Psmb5, Psmb11, Cdh24, Gm17606, ENSMUSG00000040840, 1700123O20Rik, Cebpe,
Slc7a8, Rnf212b, Homez, Bcl2l2, Gm20521, Pabpn1, Cmtm5, Gm49130, Mir208a, Gm29015, Gm31251, Ngdn, ENSMUSG00000093452, Thtpa, Ap1g2, Jph4, Gm23596, ENSMUSG00000115077, Dhrs4, Carmil3, Cpne6, Fitm1, Gm15932, Psme1, Rnf31,
Psme2, Ipo4, Mdp1, Rabggta, Dhrs1, Nop9, Ltb4r2, Adcy4, Ripk3, Nfatc4, Nynrin, Sdr39u1, ENSMUSG00000058581, Atp12a, Rnf17, Gm8983, Gjb2, Gjb6, Gm8971, ENSMUSG00000114952, Cryl1, Ift88, Eef1akmt1, 1700039M10Rik, Xpo4,
Ska3, Mrpl57, Fgf9, Rpl13-ps3, Rcbtb1, Cdadc1, Shisa2, Gm9013, ENSMUSG00000021983, 4930563I02Rik, Nup58, Amer2, ENSMUSG00000101797, Gm47810, Spata13, Mipep, Mipepos, Tnfrsf19, ENSMUSG00000115627, 1700109G14Rik, Ebpl, Kpna3, Spryd7, Trim13, ENSMUSG00000102151,
Gm37820, Dleu7, Rnaseh2b, Gm4131, Gm5802, ENSMUSG00000114571, Fam124a, ENSMUSG00000096402, Wdfy2, Mir8098, ENSMUSG00000114260, Fdft1, Neil2, Gata4, Fam167a, ENSMUSG00000090374, Tdh, Mtmr9, Xkr6, ENSMUSG00000087652, Pinx1, Sox7, 4930578I06Rik, Prss51, Mir124a-1hg,
Mir124a-1, Mir3078, Kif13b, Hmbox1, Ints9, Extl3, Fzd3, Zfp395, Pnoc, Nuggc, Scara5, Pbk, Esco2, Ccdc25, Scara3, Clu, Gulo, Adam2, Ephx2, Ptk2b, Stmn4, Adra1a, Dpysl2, Gm5464, Pnma2,
Gm9570, Ppp2r2a, Ebf2, ENSMUSG00000093744, Kctd9, Cdca2, ENSMUSG00000114621, Nefl, Nefm, Rps2-ps5, Nkx3-1, Mir6950, R3hcc1, Chmp7, ENSMUSG00000114316, Tnfrsf10b, ENSMUSG00000114446, Bin3, Ccar2, 9930012K11Rik, Sorbs3, Gm49417, Ppp3cc, Slc39a14, Piwil2,
ENSMUSG00000077577, Polr3d, Mir320, Phyhip, Lgi3, Reep4, Hr, Nudt18, Fgf17, Xpo7, Gfra2, Mlnr-ps, Fndc3a, ENSMUSG00000115085, Rcbtb2, Rb1, Itm2b, Med4, Sucla2, ENSMUSG00000115002, Lrch1, Rubcnl, Zc3h13, Gm49200, Cog3,
Slc25a30, Gtf2f2, Gpalpp1, Nufip1, ENSMUSG00000115092, Serp2, 4930431P22Rik, Ccdc122, Lacc1, Enox1, Gm6994, Dnajc15, Epsti1, Tnfsf11, ENSMUSG00000115450, Akap11, Gm26251, Dgkh, Gm6997, Rgcc, Naa16, Kbtbd6, Elf1, Cnmd, Gm9748,
Gm49055, Pcdh17, Gm49060, 4930529K09Rik, Tdrd3, Pcdh20, Gm10110, Gm48943, Gm48944, Pcdh9, Klhl1, Bora, Mzt1, Klf5, Gm49218, Gm49219, ENSMUSG00000084991, ENSMUSG00000115821, Gm34643, ENSMUSG00000115762, Slain1, ENSMUSG00000093192, Pou4f1, Obi1, Rbm26,
ENSMUSG00000094275, Ndfip2, Gm6145, ENSMUSG00000092664, Spry2, Trim52, Gm18580, Slitrk5, Mir17hg, Mir18, Mir19a, Mir20a, Mir17, Mir92-1, Mir19b-1, Gpc5, ENSMUSG00000093589, Gpc6, Tgds, Gm23669, Gm32093, Gm27198, Cldn10, ENSMUSG00000077661, Dzip1,
Gm49768, Uggt2, Gm16835, Hs6st3, ENSMUSG00000115196, Mbnl2, ENSMUSG00000097903, Gm17613, ENSMUSG00000084476, Slc15a1, Ubac2, ENSMUSG00000102112, Timm8a2, Tm9sf2, ENSMUSG00000085615, Clybl, Gm5089, Zic5, ENSMUSG00000075465, Ggact, 4930594M22Rik, Gm54621, Tmtc4, Nalcn, Fgf14,
ENSMUSG00000114999, Selenop, Ccdc152, Ghr, Gm15632, Plcxd3, Mroh2b, Gm16077, Rpl37, Prkaa1, Ttc33, ENSMUSG00000087532, ENSMUSG00000115093, Osmr, Egflam, Gm16029, Gdnf, Wdr70, Nup155, Cplane1, Nipbl, ENSMUSG00000115591, Gm49247, ENSMUSG00000078850, Gm46508,
Gm49250, Slc1a3, Gm5043, Lmbrd2, Skp2, Dnajc21, Brix1, Rad1, Ttc23l, Rai14, 4930556M19Rik, Rxfp3, Adamts12, Gm24844, Tars1, Npr3, 1700047G03Rik, Zfr, Golph3, 1810049J17Rik, ENSMUSG00000095516, Pdzd2, Cdh6, ENSMUSG00000098222, Gm49140,
Gm8341, Gm49182, Cdh18, Gm36147, ENSMUSG00000115047, Gm49729, Mir7212, Marchf11, Gm6576, Ank, Mir7117, Otulin, Otulinl, ENSMUSG00000115641, ENSMUSG00000115161, Gm19883, Gm49233, Ctnnd2, Dap, Ankrd33b, Gm49300, ENSMUSG00000068964, Ropn1l, Gm49208, Marchf6,
Cct5, Atpsckmt, Sema5a, Snhg18, Gm32618, Sdc2, Cpq, Tspyl5, Gm41290, Mtdh, Laptm4b, Matn2, Rpl30, ENSMUSG00000115685, Erich5, Nipal2, BC048602, Vps13b, ENSMUSG00000115040, Cox6c, Rgs22, Fbxo43, Spag1, ENSMUSG00000115811, Gm34150,
Gm49246, Snx31, Gm49262, ENSMUSG00000115537, Gm49282, Gm41300, Gm34529, ENSMUSG00000115848, Gm16137, ENSMUSG00000084316, Gm15941, Gm15940, ENSMUSG00000097679, Rrm2b, ENSMUSG00000115249, ENSMUSG00000115009, Gm49090, ENSMUSG00000115587, ENSMUSG00000115491, Atp6v1c1, Baalc, ENSMUSG00000115070, Cthrc1, Rims2, Dpys,
Lrp12, Gm41311, ENSMUSG00000115069, 4930555K19Rik, Gm24751, Rspo2, Emc2, Gm10373, Tmem74, Gm25093, Eny2, Nudcd1, Pkhd1l1, Sybu, Kcnv1, Gm23665, Trps1, Mir1907, Eif3h, Utp23, Gm48926, Aard, ENSMUSG00000115738, ENSMUSG00000057262, Med30,
Ext1, Gm23200, Samd12, Tnfrsf11b, Mal2, Ccn3, Gm26684, Dscc1, Gm9920, Col14a1, Mtbp, Mrpl13, Sntb1, Gm7595, ENSMUSG00000114969, Has2os, Has2, Zhx2, Tbc1d31, Sack1a, 9130401M01Rik, Zhx1, Gm29394, Atad2, Ntaq1,
Fam91a1, Tmem65, ENSMUSG00000061490, Tyw2, Ndufb9, Tatdn1, Gm7691, Zfp572, Sqle, Washc5, Nsmce2, ENSMUSG00000097493, Lratd2, ENSMUSG00000116498, Gm29904, ENSMUSG00000098308, ENSMUSG00000101167, Gm20740, ENSMUSG00000115676, Gm46499, 1700065I16Rik, Gsdmcl1, Gsdmcl2, Adcy8, ENSMUSG00000072541,
Gm21961, Gm7814, Efr3a, ENSMUSG00000092454, Kcnq3, Dnaaf11, Sla, ENSMUSG00000116289, ENSMUSG00000093387, Gm7859, Khdrbs3, Fam135b, Col22a1, Gm49457, Kcnk9, Gm49459, Peg13, Trappc9, Gm7908, Gm10362, ENSMUSG00000099958, Ptp4a3, Mroh5, ENSMUSG00000116256, Gm7935,
Adgrb1, ENSMUSG00000093340, 4933427E11Rik, Jrk, Them6, Lypd2, Ly6g6g, Ly6k, Cyp11b2, Ly6e, ENSMUSG00000101132, Gm37042, Ly6l, ENSMUSG00000116365, Ly6h, Zfp41, ENSMUSG00000099034, Rhpn1, Gm23747, Gsdmd, Mroh6, Naprt, Eef1d, Tigd5, Pycr3,
Ccdc166, Iqank1, Scrib, ENSMUSG00000115332, Eppk1, ENSMUSG00000092920, Gpaa1, Hgh1, Mir6954, Scx, Hsf1, Bop1, Dgat1, Adck5, Cpsf1, Vps28, Tonsl, Foxh1, Slc33a2, Arhgap39, Zfp251, Commd5, Rpl8, Gm35933, Mb,
Apol6, ENSMUSG00000116298, ENSMUSG00000116413, ENSMUSG00000086467, Apol8, Myh9, Txn2, Foxred2, ENSMUSG00000097057, Eif3d, Pvalb, ENSMUSG00000098996, Tst, Mpst, Tmprss6, C1qtnf6, Gm49490, Sstr3, Rac2, Cyth4, Elfn2, Mfng, Gm7318, Mir6955, Sh3bp1,
Gm49510, ENSMUSG00000084864, Pdxp, Nol12, Triobp, Mir6956, H1f0, Gm49544, Galr3, ENSMUSG00000116287, Ankrd54, Eif3l, Micall1, Polr2f, 1700088E04Rik, Sox10, Gm10863, Kcnj4, Dmc1, Cby1, Fam227a, Tomm22, Gm49520, Gtpbp1, Dnal4,
Nptxr, Apobec3, Cbx7, Pdgfb, ENSMUSG00000088219, Rpl3, ENSMUSG00000105167, Syngr1, LOC139637971, Rps19bp1, Cacna1i, Gm23220, Enthd1, Grap2, Mir6957, Sack1f, Tnrc6b, Gm49512, Adsl, Gm49537, Mchr1, Slc25a17, Rbx1, L3mbtl2, ENSMUSG00000092325,
Chadl, Rangap1, Gm17597, Tob2, Gm49476, Polr3h, Pmm1, ENSMUSG00000116157, Gm5805, Ndufb11b, Snu13, Mei1, Ccdc134, Gm49502, Mir33, Shisa8, Tnfrsf13c, Cenpm, Smim45, Septin3, Wbp2nl, Smdt1, Naga, Ndufa6, Cyp2d22,
Gm49421, Cyp2d32-ps, Tdg-ps, Cyp2d38-ps, Cyp2d40, Cyp2d26, Tcf20, Mir3080, Gm29019, Nfam1, Serhl, Rrp7a, Poldip3, Rnu12, Cyb5r3, Gm49463, Arfgap3, ENSMUSG00000075511, Pacsin2, Ttll1, Bik, Mcat, Ttll12, Scube1, Mpped1,
Efcab6, Sult4a1, Pnpla3, Mir6392, ENSMUSG00000116041, Gm49513, Shisal1, Arhgap8, Gm20556, Phf21b, 5031439G07Rik, Gm6847, Upk3a, Gm49523, Gm19277, Fbln1, Gm23517, Wnt7b, AU022754, Gm49539, Lncppara, Cdpf1, Pkdrej, Ttc38, Trmu,
Gm49548, Celsr1, Gramd4, Cerk, ENSMUSG00000086424, Tbc1d22a, ENSMUSG00000093261, A930027H12Rik, Tafa5, ENSMUSG00000115880, B230214G05Rik, Zdhhc25, Zbed4, ENSMUSG00000093394, Ttll8, Mov10l1, Panx2, Selenoo, Tubgcp6, Mapk11, Plxnb2, Mir6959, Sbf1, Adm2, Ncaph2,
Lmf2, Cimap1b, Klhdc7b, Syce3, Cpt1b, Chkb, ENSMUSG00000079242, Gm44502, Mapk8ip2, ENSMUSG00000086602, Rabl2, Syt10, Alg10, Mir7648, ENSMUSG00000067869, Abcd2, Redic1, Gm15381, Slc2a13, Lrrk2, Cntn1, Pdzrn4, Gm18815, ENSMUSG00000109770, Gxylt1,
Prickle1, ENSMUSG00000116237, Adamts20, Pus7l, Irak4, Twf1, Tmem117, ENSMUSG00000095169, Gm23129, Nell2, Gm24668, ENSMUSG00000116058, ENSMUSG00000115699, ENSMUSG00000043329, Gm49173, Gm49172, 4833422M21Rik, Scaf11, Slc38a1, ENSMUSG00000095638, Pced1b, Amigo2, Gm49506, Rpap3, Endou,
Rapgef3os1, Slc48a1, Hdac7, Vdr, Tmem106c, Col2a1, Gm25668, Pfkm, Senp1, ENSMUSG00000097150, Ccdc184, H1f7, Zfp641, Or8s2, Or11m3, Olfr278-ps1, Ccnt1, ENSMUSG00000091050, Adcy6, Cacnb3, Ddx23, Rnd1, Gm34152, Fkbp11, Arf3,
Wnt10b, Wnt1, ENSMUSG00000097414, Dhh, Lmbr1l, ENSMUSG00000116223, Gm49449, Tuba1a, Gm49450, 4930578M01Rik, Gm8973, Prph, C1ql4, Spats2, Kcnh3, Prpf40b, Tmbim6, Gm49484, Bcdin3d, Faim2, Aqp2, Aqp5, Aqp6, Racgap1, Asic1,
Gpd1, Gm16537, Cox14, Lima1, Gm49494, Gm20564, Fam186a, Gm21917, ENSMUSG00000077443, Larp4, ENSMUSG00000100084, Dip2b, ENSMUSG00000116311, Tmprss12, ENSMUSG00000116182, Tmt1a, Tmt1a3, Higd1c, Slc11a2, Gm5475, Csrnp2, Gm27209, Dazap2, ENSMUSG00000097093, Mir6961,
Bin2, Cela1, Galnt6, Slc4a8, ENSMUSG00000115912, Scn8a, Tmdd1, Acvrl1, Acvr1b, Tamalin, A330009N23Rik, Atg101, Smim41, Gm49499, Krt80, Mir1941, Krt87, Krt81, Krt86, Gm49501, Krt83, Krt85, Krt84, Krt82, Krt75
